Organism: Danio rerio
Source: FishEnrichr library WikiPathways 2018
Set type: genes taking part in a curated pathway

Genes (23):
tnnc1a acta2 mybpc2b tnnt2a actc1b dmd tpm1 acta1b myl1 actn2b ttn.2 tcap myl9b tmod1 tpm2 vim mybpc3 tpm4a myh6 mybpc1 cmlc1 tnnt1 myl2b

Set: Striated Muscle Contraction WP1316
